# PMC7136968-EMMM-12-e11466-s004.xlsx-GeneSets-AK UP - AK V NS GSE3107

Organism: Homo sapiens
Source: Enrichr library Rummagene signatures
Set type: gene sets mined from supplementary tables of open-access papers
Resource: https://rummagene.com/

Labelled up (401):
SERPINB5, TAP2, THBD, SIPA1L2, AKIRIN2, GPX2, IGFBP4, LAD1, TNFRSF10B, TUBA1C, CEMIP, NDUFB9, UBE2L3, SESN3, SLC1A4, EREG, ARID5B, ANGPTL2, FHDC1, TNC, COL5A2, CDKN2A, RGS5, KIRREL1, BPGM,
ETV6, KRT75, CYRIA, S100A7P3, NREP, GSPT1, H3C14, ITGBL1, TMEM14A, ITGA6, PCLAF, CDSN, DSC1, KRT9, S100A2, UBE2J1, TNFRSF10C, AVPI1, BNC1, CENPF, ENO1, KLK5, COL3A1, SUSD4, SLC7A1,
CDC20, DST, IFI27L1, GDF10, ANLN, FRAS1, SPRR3, GSDME, SLC2A1, FBLIM1, DYNLT3, H2AC8, TNFRSF21, SMOC2, BOLA3, PPIF, SLC39A8, EDNRA, COL6A3, SSX2IP, IFI27, ADAM23, ANKRD29, COL4A2, PLBD1,
PGM2, IFI27L2, NDUFB4, B4GALT1, METTL5, CTHRC1, PTTG2, FMO3, RCAN1, CXCR4, PDCD2L, NTRK2, DIO2, CFAP251, TPBG, ELL2, KRT16, PLCD4, KRT6C, STMN2, CCN1, SUB1, S100A9, SOX7, NUSAP1,
IFI44L, KCNJ15, PDGFD, COL15A1, SLC7A8, FAM89A, SLC39A6, MN1, PRKDC, H2AC4, MTCH2, RNF19B, ZMAT3, TGFBR1, RAB5IF, CTSB, MPHOSPH9, LYZ, FABP5, ARG2, MYO1D, DLX2, TYRP1, TUBB2A, NDRG4,
CCT5, VSIG10L, TCF12, PKM, PCDH7, PRR9, WFDC12, USP2, CSRP2, SPRY4, GTF3C6, DVL3, ABCC1, LUM, DLX1, COL4A1, LIPA, FOSL1, HOMER2, PRSS23, GGH, CKS2, MRPS6, TRIB2, ENAH,
GPR15LG, ARG1, PLPP4, COMP, AKR1B10, TFCP2L1, CENPN, UCHL3, SMOX, TPD52L1, RUNX1, ASPN, SELENOT, TM4SF1, MXD1, SERPINE2, PRELID1, SFRP2, SRD5A3, SLC5A3, CALML3, CDH11, TNFRSF10A, GALNT6, LCE3D,
TXNDC17, IL36G, CRISPLD2, ADAMDEC1, SERPINB3, PRRX1, GALNT5, SLC25A37, GSTP1, DUSP14, IGF1, RGS20, TUBG1, BICC1, MAP7D2, FBXO45, H2BC13, H3C15, RAB31, SPRR2F, MLLT11, CENPW, ZFHX4, LEF1, CALML5,
THBS1, FIBIN, CNN3, SPRR2D, GLRX3, STEAP4, LCE3A, TMEM131L, ATP1B3, WDR1, UBE2L5, TUBB2B, SLPI, CHN1, ABCC5, DEFB4B, ID2, MTCL1, HSPA2, RFTN1, NLGN4X, LRRC59, NPR3, JCAD, ATP6V1D,
GABRP, CD200, HIGD1A, LAMA2, PGBD5, UBE2C, YWHAQ, TMEM64, MRPL32, PROM1, SERTAD4, EIF2AK2, ISCA1, MAPK6, MTUS1, INHBA, DYNLL1, MAFB, SERPINB13, WNT5A, DEFB4A, KPNA1, SUMO3, MSR1, YKT6,
FAM162A, SIK1, PDE7A, CLIC6, CLCA2, CDKN3, H3C13, PNP, PLA2G2A, GJB6, RND3, LIMA1, LDHA, SFRP1, PTP4A1, PALLD, SPRR1A, EPAS1, SPRR2A, GEM, SGK1, OASL, KRT17, DPH3P1, DLGAP5,
CDV3, GJB2, SPRR1B, S100A16, IL36RN, LRATD1, CXCL9, PNO1, FMNL3, DPH3, SPRR2G, ADM, ENTPD3, LMO4, ODC1, S100A8, ARL4C, MSANTD3, SLC7A5, CENPE, MACROH2A1, ADAMTS2, CHST2, PRC1, PSMG1,
CILP, MKI67, CLEC1A, CCDC178, CLEC7A, GPRC5A, SPRR2E, GRIN2D, MYO1B, YOD1, SHISA9, AP1S3, AKR1B15, CSTA, S100A7, TRPS1, PMEL, TPX2, CD24, AGPS, NEFM, COL11A1, ACSL3, RAB22A, OGFOD1,
SAT1, MIS18A, VSNL1, NLGN4Y, TSC22D2, MBD2, RRM2, NETO2, HSPA8, SLC5A6, LCE3C, KRT6B, CEP55, LCE3E, CCNB1, SOCS3, SPRR2B, KRT6A, GGCT, EIF4G2, DSC2, CYCS, FABP5P3, NEFL, ATP1A1,
UBE2F, TPM4, SLC16A1, SNRPD1, S100A7A, PTTG3P, CNFN, ENPP1, KPNA2, PTTG1, DSG3, OAS2, TOP2A, SCD, GDA, CXCL12, SQLE, CAMTA1, PDE4B, AKIP1, HMCN1, SOCS2, LCE3B, PRXL2A, SLIRP,
SULF2, ANK2, EN1, YWHAZ, SRPX, IVL, TENM2, RIMS3, DNASE1L3, HDGFL3, KRT78, CCDC86, KRT33A, SERPINB4, THY1, MPZL2, LRRC15, SPINK7, CD36, CCN2, TNFRSF10D, RDH10, DCAF13, BASP1, HTR3A,
NRBF2

Study: PMC7136968, GSE3107
